Organism: Mus musculus
Source: Gene Ontology annotations
Aspect: biological process
Evidence codes: IDA direct assay; IEA electronic annotation; IMP mutant phenotype

Genes annotated directly (13):
- Mnx1 (motor neuron and pancreas homeobox 1): acts upstream of or within, IMP PMID:10482234
- Fgfrl1 (fibroblast growth factor receptor-like 1): involved in, IEA
- Tgfb1 (transforming growth factor, beta 1): involved in, IEA
- Smpd3 (sphingomyelin phosphodiesterase 3, neutral): acts upstream of or within, IMP PMID:22945695
- Phox2b (paired-like homeobox 2b): involved in, IMP PMID:19940179
- Fgf10 (fibroblast growth factor 10): acts upstream of or within, IDA PMID:11287183
- Wdpcp (WD repeat containing planar cell polarity effector): acts upstream of or within, IMP PMID:24302887
- Tcf21 (transcription factor 21): acts upstream of or within, IMP PMID:10572052
- Speg (SPEG complex locus): acts upstream of or within, IMP PMID:19118250
- Gstcd (glutathione S-transferase, C-terminal domain containing): acts upstream of or within, IMP PMID:31513609
- Spry2 (sprouty RTK signaling antagonist 2): acts upstream of or within, IDA PMID:11287183
- Cfc1 (cryptic, EGF-CFC family member 1): acts upstream of or within, IMP PMID:10521397
- Spef2 (sperm flagellar 2): acts upstream of or within, IMP PMID:21715716

Further genes annotated to more specific terms (271):
Mir18, Fgfr4, Gli1, Cyp1a2, Fosl2, Phf14, Spdef, Mme, Tulp3, Mmp14, Notch1, Sim2, Wnt7b, Slc23a1, Cux1, Mycn, Ift25, Hipk2, Sox11, Vangl2, Ltbp3, Dhcr7, Cebpa, Ascl1, Ccbe1,
Rara, Mir19a, Vegfa, Hs6st1, Ift88, Rpgrip1l, Mir302c, Dnaaf3, Sp3, Lef1, Rbp4, Fuz, Foxf1, Grhl2, Nkx2-1, Rc3h2, Hydin, Heg1, Tmem38b, Dicer1, Id1, Wnt5a, Lox, Chi3l1, Rbpj,
Lrp6, Asxl1, Foxp4, Tbx4, Srf, Hhex, Sftpd, Odad4, Lta4h, Kras, Errfi1, Chd7, Selenon, Bmpr1a, Creb1, Cic, Tgfbr2, Wwp1, Mosmo, Thrb, Dlg5, Flt4, Hhip, Edn2, Man2a1,
Ptges3, Hps1, Sav1, Dppa4, Atxn1l, Ctnnb1, Rxfp1, Epas1, Bmp4, Pdgfrb, Mapk8ip3, Ass1, Aldh1a3, Mgp, Pkdcc, Six4, Slc7a11, Lipa, Sparc, Hikeshi, Fgf7, Clcn2, Rbbp9, Wnt11, Lama5,
Nog, Fgf1, Pthlh, Fndc3b, Smchd1, Ext1, Hmgcs2, Wt1, Mir302b, Adamtsl2, Bmpr2, Dlx5, Mir367, Agr2, Ski, Itgb6, Tnc, Sp1, Anxa2, Nos3, Ncor2, Stra6, Abca12, Mapk3, Pkd1,
Dspp, Igf1, Disp1, Tnrc6c, Cmtm6, Foxp2, Pdgfra, Hmgb1, Jmjd6, Rdh10, Hsd11b1, Aldh1a2, Myocd, Sox9, Hopx, Gpc3, Foxj1, Tgfb3, Gata4, Mir20a, Col6a1, Itga3, Wfdc2, Gh, Sec24b,
Ano1, Pdpn, Pdgfa, Loxl3, Fgfr3, Sox2, Ppp3r1, Mapk1, Esrp2, Nkiras1, Ywhaz, Dag1, Aimp2, Msc, Igfbp5, Tns3, Ap3b1, Foxa2, Edaradd, Man1a2, Zfpm2, Bag6, Gli3, Prox1, Cldn18,
Spry1, Fbn1, Tmem67, Rcn3, Tbx2, Map2k2, Mir17, Yap1, Hmga2, Plod3, Thra, Ctsh, Mir92-1, Mir302d, Srebf1, Timeless, Mir19b-1, Ctsz, Ccn2, Ptk7, Crh, Celsr1, Msx1, Lif, Rab3a,
Fkrp, Fgfr2, Cftr, Gli2, Atxn1, Flvcr2, Ccdc40, Nfib, Pgr, Gata6, Ppp1ca, Tab1, Foxp1, Bloc1s6, Fgf2, Eva1a, Acvr2b, Fgf8, Phex, Ccdc39, Abca3, Rpl13a, Ep300, Muc19, Nodal,
Ace, Eda, Stk40, Kdr, Nkiras2, Adamts2, Shh, Pou2f1, Dnaaf1, Tmtc3, Mir302a, Hoxa5, Fgf9, Six1, Hes1, Fbxw7, Psen2, Col3a1, Fgf18, Zfp157, Hesx1, Rarg, Ada, Dppa2, Atp7a,
Bmp2, Gng8, Pitx2, Mmp12, Myt1, Klf2, Elk1, Rspo2, Tbx5, Esrp1, Map2k1, Asah1, Lama1, Zic3, Foxa1, Smad2, Nphp3, Tshz3, Nkx2-9, Fgfr1, Hmga1

GO term: respiratory system development
The progression of the respiratory system over time from its formation to its mature structure. The respiratory system carries out respiratory gaseous exchange.
Identifier: GO:0060541
Parent terms: is a system development; is a animal gross anatomical part developmental process
Child terms with annotated genes: lung development (249); nose development (16); bronchus development (11); trachea development (22); diaphragm development (11); larynx development (3)
